Organism: Arabidopsis thaliana
Source: Gene Ontology annotations
Aspect: molecular function
Evidence codes: IMP mutant phenotype

Genes annotated directly (1):
- ECA3 (endoplasmic reticulum-type calcium-transporting ATPase 3): enables, IMP PMID:18567829

GO term: ABC-type manganese transporter activity
Enables the transfer of a solute or solutes from one side of a membrane to the other according to the reaction: ATP + H2O + Mn2+(out) = ADP + phosphate + Mn2+(in).
Identifier: GO:0015410
Synonyms: ATP-dependent manganese transmembrane transporter activity
Parent terms: is a manganese ion transmembrane transporter activity; is a ATPase-coupled monoatomic cation transmembrane transporter activity; is a ABC-type transporter activity
